# negative regulation of receptor signaling pathway via JAK-STAT

Organism: Mus musculus
Source: Gene Ontology annotations
Aspect: biological process
Evidence codes: IBA biological aspect of ancestor; IDA direct assay; IEA electronic annotation; IGI genetic interaction; IMP mutant phenotype; ISO sequence orthology; ISS sequence or structural similarity

Any process that stops, prevents, or reduces the frequency, rate or extent of a receptor signaling pathway via JAK-STAT.

Genes annotated directly (13):
- Sac3d1 (SAC3 domain containing 1): acts upstream of or within, IDA PMID:18838617
- Cav1 (caveolin 1, caveolae protein): acts upstream of or within, IDA PMID:12388746; IGI with Prl PMID:12388746; IMP PMID:12388746
- Gbp7 (guanylate binding protein 7): involved in, ISS
- Vhl (von Hippel-Lindau tumor suppressor): involved in, ISO
- Ptprd (protein tyrosine phosphatase receptor type D): acts upstream of or within, IMP PMID:24843164
- Neurod1 (neurogenic differentiation 1): acts upstream of or within, IDA (negatively regulates cell surface receptor signaling pathway via JAK-STAT) PMID:18848628
- Hmga2 (high mobility group AT-hook 2): involved in, ISO
- Socs3 (suppressor of cytokine signaling 3): involved in, IBA; IEA; ISO
- Pias1 (protein inhibitor of activated STAT 1): involved in, IBA; IEA
- Tbx1 (T-box 1): involved in, ISO
- Dab1 (disabled 1): acts upstream of or within, IMP (negatively regulates cell surface receptor signaling pathway via JAK-STAT) PMID:18848628
- Socs2 (suppressor of cytokine signaling 2): acts upstream of or within, IGI with Prlr (negatively regulates cell surface receptor signaling pathway via JAK-STAT) PMID:16469767 | involved in, IBA
- Socs1 (suppressor of cytokine signaling 1): acts upstream of or within, IMP PMID:11371356; IMP PMID:21606371 | involved in, IBA; IEA; ISO

Genes annotated directly: involved in, IBA (5):
Cish, Pias2, Pias3, Pias4, Ptpn2

Genes annotated directly: involved in, IEA; ISO (7):
Adipor1, Nf2, Ptprc, Leprot, Hgs, Sh2b3, Bcl3

Further genes annotated to more specific terms (4):
Ggnbp2, Ift54, Parp14, Pibf1

Identifier: GO:0046426
Synonyms: down regulation of JAK-STAT cascade; down-regulation of JAK-STAT cascade; downregulation of JAK-STAT cascade
Parent terms: is a regulation of receptor signaling pathway via JAK-STAT; is a negative regulation of receptor signaling pathway via STAT
Regulates: negatively regulates cell surface receptor signaling pathway via JAK-STAT
Child terms with annotated genes: negative regulation of tyrosine phosphorylation of STAT protein (7)
